phosphocholine
Homo sapiens, DSigDB

Evidence: text mining of abstracts

Genes named with it (15):
- USO1 (USO1 vesicle transport factor): PMID 21700511, 21466280, 20573315, 20864319, 24331847, 21156273
- ERBB2 (erb-b2 receptor tyrosine kinase 2): PMID 23425865, 21466280, 23313504, 22621282, 23272149
- CYREN (cell cycle regulator of NHEJ): PMID 22887925, 24331847, 21433156, 22570299, 21953546, 21761962
- INS (insulin): PMID 22982540, 21980337, 23153904, 21235741, 21092251, 20377251
- RAB1A (RAB1A, member RAS oncogene family): PMID 22307087, 22158903, 22158903, 21822290, 23572077
- SMPD2 (sphingomyelin phosphodiesterase 2): PMID 20138872, 20138872, 20552297, 22564743, 20378533, 20378533
- PRDX2 (peroxiredoxin 2): PMID 20138872, 20540705, 20869215, 20135339, 21923771, 20026284
- ATP8A2 (ATPase phospholipid transporting 8A2): PMID 22429312, 23416529, 24041883, 21822308, 24911264, 21509784
- SMPD1 (sphingomyelin phosphodiesterase 1): PMID 20643068, 20540705, 24468745, 22044798, 22342718, 22573858
- SLC25A1 (solute carrier family 25 member 1): PMID 20096375, 22079326, 23578277, 20026284, 20661636, 21705805
- EMCN (endomucin): PMID 23577840, 21740000, 21740000, 23425865, 23425865, 23808954
- LDHA (lactate dehydrogenase A): PMID 22982540, 20172900, 23546384, 19822362, 20377251, 22156546
- LYZ (lysozyme): PMID 22688571, 22691067, 22326604, 24564418, 24911264
- CHKA (choline kinase alpha): PMID 24637075, 20026284, 20026284, 24447408, 22279038, 20551061
- MAS1 (MAS1 proto-oncogene, G protein-coupled receptor): PMID 23878023, 24342968, 21080935, 20507057, 20101607, 20716336
